Organism: Mus musculus
Source: ChIP-Atlas target genes
Method: ChIP-seq peaks within 1 kb of the transcription start site, averaged over public experiments; at most 1,000 genes are listed

Genes ranked by mean peak score (2):
Asmt, Sspn

Factor: Prm1 (protamine 1)
